Organism: Homo sapiens
Source: Harmonizome dataset CTD Gene-Chemical Interactions
Set type: chemical
Association: gene-chemical associations by manual literature curation
Measurement: association by literature curation

Genes (9):
AKT1, BAD, BCL2, CASP3, CASP9, MAP2K1, MAP2K2, MAPK1, MAPK3

Gene set: vaticanol C
Link: http://ctdbase.org/detail.go?type=chem&acc=C459559
